# CCR5 chemokine receptor binding

Organism: Canis lupus familiaris
Source: Gene Ontology annotations
Aspect: molecular function
Evidence codes: IBA biological aspect of ancestor; IEA electronic annotation

Binding to a CCR5 chemokine receptor.

Genes annotated directly (2):
- CNIH4 (cornichon family AMPA receptor auxiliary protein 4): enables, IEA
- NES (nestin): enables, IBA; IEA

Identifier: GO:0031730
Parent terms: is a CCR chemokine receptor binding
